# Bone

Organism: Homo sapiens
Source: GeneSigDB
Tissue: Bone Marrow
Study organism: Human
Platform: affy_HuGeneFL
Source paper: PMID 12393520, Table61

Table 6. v2LDGs: LDGs showing similar expression patterns in bone marrow PC and subsets of MM Quantitative gene expression (QGE) was defined as being at 1 of 5 levels. A gene was “?” if all the samples in the group had an absent absolute call (AC)  “+” when all samples had present AC and average difference call (AD) < 1000  “++” when all samples had present AC and AD between 1000 and 5000  “+++” when all samples had present AC and AD between 5000 and 10 000  and “++++” when all samples had present AC and AD > 10 000. Up-regulated LDGs (n = 7) in the tonsil BC to tonsil PC transition are listed first. A hierarchy in the listing of genes was established such that QGE (5 expression levels) increases from top to bottom and from left to right for up-regulated genes and increases from top to bottom and decreases from left to right for down-regulated genes. Although the expression patterns of bone marrow PCs were not used to derive the list of EDGs  the gene expression levels in these cells are provided for reference. Accession numbers are GenBank accession numbers corresponding to the Affymetrix GeneChip probe set for the given gene. Symbols are HUGO-approved gene symbols. TBCs indicates CD19-enriched tonsil BCs; TPCs  CD138-enriched tonsil PCs; BPCs  CD138-enriched bone marrow PCs. The range of QGE levels for genes with variable expression in MM are given as lowest level/highest level.

Genes (49):
- AKR1B1 (aldo-keto reductase family 1 member B)
- ATP1B3 (ATPase Na+/K+ transporting subunit beta 3)
- BARD1 (BRCA1 associated RING domain 1)
- BIK (BCL2 interacting killer)
- CAPNS1 (calpain small subunit 1)
- CDK7 (cyclin dependent kinase 7)
- CDKN3 (cyclin dependent kinase inhibitor 3)
- CTSS (cathepsin S)
- DDX10 (DEAD-box helicase 10)
- EIF1 (eukaryotic translation initiation factor 1)
- EIF4A2 (eukaryotic translation initiation factor 4A2)
- EIF4B (eukaryotic translation initiation factor 4B)
- EZH2 (enhancer of zeste 2 polycomb repressive complex 2 subunit)
- FBP1 (fructose-bisphosphatase 1)
- FPGS (folylpolyglutamate synthase)
- GLB1 (galactosidase beta 1)
- H2AX (H2A.X variant histone)
- H2BC11 (H2B clustered histone 11)
- HBB (hemoglobin subunit beta)
- IL2RG (interleukin 2 receptor subunit gamma)
- INSL3 (insulin like 3)
- IRAK1 (interleukin 1 receptor associated kinase 1)
- IRF1 (interferon regulatory factor 1)
- KLF6 (KLF transcription factor 6)
- LEPROTL1 (leptin receptor overlapping transcript like 1)
- LGALS1 (galectin 1)
- Marrow_Zhan03_50genes_v2LDGs
- NCOA4 (nuclear receptor coactivator 4)
- NCSTN (nicastrin)
- NFE2L2 (NFE2 like bZIP transcription factor 2)
- NR3C1 (nuclear receptor subfamily 3 group C member 1)
- OAT (ornithine aminotransferase)
- PCBD1 (pterin-4 alpha-carbinolamine dehydratase 1)
- PEX5 (peroxisomal biogenesis factor 5)
- PIP5K1B (phosphatidylinositol-4-phosphate 5-kinase type 1 beta)
- PKM (pyruvate kinase M1/2)
- PLP2 (proteolipid protein 2)
- PPP1CA (protein phosphatase 1 catalytic subunit alpha)
- RGS16 (regulator of G protein signaling 16)
- RTF1 (RTF1 homolog, Paf1/RNA polymerase II complex component)
- SARS1 (seryl-tRNA synthetase 1)
- SC5D (sterol-C5-desaturase)
- SLC2A5 (solute carrier family 2 member 5)
- SLC39A14 (solute carrier family 39 member 14)
- SRSF7 (serine and arginine rich splicing factor 7)
- SYK (spleen associated tyrosine kinase)
- TALDO1 (transaldolase 1)
- TWF1 (twinfilin actin binding protein 1)
- WTAP (WT1 associated protein)
